prostaglandin transmembrane transporter activity
Canis lupus familiaris, Gene Ontology annotations

Enables the transfer of prostaglandins from one side of a membrane to the other. A prostaglandin is any of a group of biologically active metabolites which contain a cyclopentane ring due to the formation of a bond between two carbons of a fatty acid. They have a wide range of biological activities.

Identifier: GO:0015132
Parent terms: is a icosanoid transmembrane transporter activity
Aspect: molecular function
Evidence codes: IEA electronic annotation

Genes annotated directly: enables, IEA (7):
- SLCO3A1 (solute carrier organic anion transporter family member 3A1)
- SLCO4A1 (solute carrier organic anion transporter family member 4A1)
- SLC22A11 (solute carrier family 22 member 11)
- SLC22A6 (solute carrier family 22 member 6)
- SLC22A2 (solute carrier family 22 member 2)
- SLCO2A1 (solute carrier organic anion transporter family member 2A1)
- SLC22A1 (solute carrier family 22 member 1)
